GO term: monosaccharide binding
Species: Aspergillus nidulans FGSC A4
Database: Gene Ontology annotations
Description: Binding to a monosaccharide. Monosaccharides are the simplest carbohydrates; they are polyhydroxy aldehydes H[CH(OH)]nC(=O)H or polyhydroxy ketones H[CHOH]nC(=O)[CHOH]mH with three or more carbon atoms. They form the constitutional repeating units of oligo- and polysaccharides.
Identifier: GO:0048029
Parent terms: is a carbohydrate binding; is a small molecule binding
Child terms with annotated genes: D-glucose binding (5); D-mannose binding (2); L-ascorbic acid binding (4)
Aspect: molecular function
Evidence codes: IBA biological aspect of ancestor

Genes annotated directly (1):
- ANIA_06037 (glucose-6-phosphate isomerase): enables, IBA

Further genes annotated to more specific terms (11):
ANIA_01676 ANIA_02180 ANIA_02638 ANIA_02851 ANIA_04255 ANIA_04986 ANIA_06307 ANIA_07302 ANIA_07554 ANIA_10891 hxkA
